Organism: Homo sapiens
Source: DisGeNET, all sources
Class: Neoplastic Process

Score 0.1 to 0.3 (9):
- ADH1B (alcohol dehydrogenase 1B (class I), beta polypeptide)
- HLA-DQB1 (major histocompatibility complex, class II, DQ beta 1)
- LAMC3 (laminin subunit gamma 3)
- GPN1 (GPN-loop GTPase 1)
- CLPTM1L (CLPTM1 like)
- TRIM5 (tripartite motif containing 5)
- FAM227B (family with sequence similarity 227 member B)
- NR2F2-AS1 (NR2F2 antisense RNA 1)
- CDKN2B-AS1 (CDKN2B and CDKN2A antisense cis and trans regulatory RNA 1)

Disease: Malignant neoplasm of anterior portion of floor of mouth
UMLS: C0153369
